Gene list: MDA-MB-468
Species: Homo sapiens
Database: Harmonizome dataset COSMIC Cell Line Gene CNV Profiles
Set type: cell line
Association: gene-cell line associations by copy number variation of gene across cell lines
Measurement: copy number variation by microarray

High copy number (26):
LOC100130849 MIR3147 LOC650226 DKFZp434L192 GUSBP10 ZNF716 MIR4283-1 PHKG1 PSPH CCT6A SUMF2 SNORA15 NUPR2 CHCHD2 MRPS17 NIPSNAP2 ZNF713 SEPTIN14 SNORA22 VSTM2A VOPP1 LANCL2 SEC61G EGFR-AS1 EGFR
ZNF479

Low copy number (37):
- ZNF500 (zinc finger protein 500)
- GLYR1 (glyoxylate reductase 1 homolog)
- ROGDI (rogdi atypical leucine zipper)
- ZNF280D (zinc finger protein 280D)
- TCF12 (transcription factor 12)
- PPL (periplakin)
- HMOX2 (heme oxygenase 2)
- C16orf96 (chromosome 16 open reading frame 96)
- DNAAF8 (dynein axonemal assembly factor 8)
- UBALD1 (UBA like domain containing 1)
- UBN1 (ubinuclein 1)
- CDIP1 (cell death inducing p53 target 1)
- SEPTIN12 (septin 12)
- LOC145783
- ANKS3 (ankyrin repeat and sterile alpha motif domain containing 3)
- MGRN1 (mahogunin ring finger 1)
- NUDT16L1 (nudix hydrolase 16 like 1)
- CHRFAM7A (CHRNA7 (exons 5-10) and FAM7A (exons A-E) fusion)
- LINC02249 (long independently transcribed non-coding RNA 2249)
- KRT33B (keratin 33B)
- SLC6A10P (solute carrier family 6 member 10, pseudogene)
- IGH (immunoglobulin heavy locus)
- DHRS4L1 (dehydrogenase/reductase 4 like 1 (pseudogene))
- DHRS4 (dehydrogenase/reductase 4)
- DHRS4L2 (dehydrogenase/reductase 4 like 2)
- GSTT4 (glutathione S-transferase theta 4)
- ELAC1 (elaC ribonuclease Z 1)
- LPAR6 (lysophosphatidic acid receptor 6)
- OR52N5 (olfactory receptor family 52 subfamily N member 5)
- RB1 (RB transcriptional corepressor 1)
- FAM66A (family with sequence similarity 66 member A)
- SMAD4 (SMAD family member 4)
- LOC649352 (ubiquitin carboxyl-terminal hydrolase 17-like protein 2-like)
- GSTT1 (glutathione S-transferase theta 1)
- LOC391322 (D-dopachrome tautomerase-like)
- GSTTP2 (glutathione S-transferase theta pseudogene 2)
- OR52N1 (olfactory receptor family 52 subfamily N member 1)
